Organism: Homo sapiens
Source: Alliance of Genome Resources disease annotations
Evidence codes: IAGP association of genotype and phenotype

Associated genes (1):
- MBL2 (mannose binding lectin 2): implicated, IAGP PMID:19827946

Disease: cryptosporidiosis
A coccidiosis that involves a parasitic protozoan infection of the intestine of humans and a wide range of animals caused by Cryptosporidium species, through contaminated water and food, The symptoms include watery diarrhea, dehydration, weight loss, abdominal pain, fever, nausea and vomiting. Cryptosporidium infections have also been found in other digestive tract organs, the lungs, and conjunctiva. Immunocompromised persons are at greater risk of developing the infection.
Identifier: DOID:1733
Synonyms: cryptosporidial gastroenteritis; cryptosporidioses; infection by Cryptosporidium; intestinal cryptosporidiosis
Parent terms: is a coccidiosis; is a Parasitic Intestinal Diseases; is a Protozoan Infections, Animal
